Organism: Mus musculus
Source: miEAA, miRBase Seed family mature

microRNAs (1):
mmu-miR-6420

microRNA set: CUAAUCC
